Nail and teeth abnormalities-marginal palmoplantar keratoderma-oral hyperpigmentation syndrome ORPHA:423454
Homo sapiens, Enrichr library Orphanet Augmented 2021

Set type: genes associated with a disease
Resource: http://www.orphadata.org/

Genes (101):
AGR2, ALDH3B2, AP1M2, ARHGAP8, ATP2C2, BICDL2, BSPRY, C11orf52, C1orf116, C1orf210, C6orf132, CAPN13, CBLC, CD164L2, CDC50B, CDH1, CDH3, CDS1, CGN, CHMP4C, CLDN3, CLDN4, CLDN7, CRB3, EHF,
ELF3, EPCAM, EPHA1, EPN3, EPPK1, ERBB3, ESRP1, ESRP2, EVPL, EXPH5, FAM110C, FUT3, FXYD3, GGT6, GRB7, GRHL2, GRHL3, IGSF9, IL20RA, ILDR1, INAVA, IRF6, ITGB6, KDF1, KRT19,
KRT8, LAD1, MAB21L4, MACC1, MAL2, MARVELD2, MARVELD3, MYH14, MYO5B, MYO5C, NECTIN4, OCLN, OVOL1, OVOL2, PATJ, PKP3, PLA2G4F, PLEKHG6, POF1B, PPL, PROM2, PRR15L, PRSS22, PRSS8, RAB17,
RAB25, RBBP8NL, RNF223, S100A14, SACK1B, SACK1F, SCNN1A, SERPINB5, SLC44A4, SLC52A3, SOWAHB, SPDEF, SPINT1, ST14, STAP2, STX19, TACSTD2, TMC4, TMEM125, TMEM184A, TMPRSS2, TMPRSS4, TRIM29, TSPAN1, TTC39A,
VWA2
